Fibroblast growth factor-23 (FGF23)
Therapeutic Target Database, successful target

Gene: FGF23
Synonyms: Tumor-derived hypophosphatemia-inducing factor; Phosphatonin; HYPF; Fibroblast growth factor 23; FGF-23
Class: Growth factor
Function: Regulator of phosphate homeostasis. Inhibits renal tubular phosphate transport by reducing SLC34A1 levels. Upregulates EGR1 expression in the presence of KL (By similarity). Acts directly on the parathyroid to decrease PTH secretion (By similarity). Regulator of vitamin-D metabolism. Negatively regulates osteoblast differentiation and matrix mineralization.

Drugs by highest clinical status
Approved: Burosumab (modulator)
